PD226672
Homo sapiens, Probes & Drugs

Targets (7):
- ALDH1A1 (aldehyde dehydrogenase 1 family member A1): biochemical pActivity 5.05
- FFP: biochemical pActivity 5.55
- FTL (ferritin light chain): biochemical pActivity 5.8
- HPGD (15-hydroxyprostaglandin dehydrogenase): biochemical pActivity 5.0
- MAPT (microtubule associated protein tau): biochemical pActivity 4.78
- PTPN11 (protein tyrosine phosphatase non-receptor type 11): biochemical pActivity 4.9
- RORC (RAR related orphan receptor C): biochemical pActivity 5.0
